Disease: amphetamine abuse
Species: Danio rerio
Database: Alliance of Genome Resources disease annotations
Description: A substance abuse that involves the recurring use of amphetamines despite negative consequences.
Identifier: DOID:670
Synonyms: amphetamine-related disorder; amphetamine-related disorders; amphetamine use disorder
Parent terms: is a substance abuse
Evidence codes: IEA electronic annotation

Associated genes (46):
- pdyn (prodynorphin): implicated via orthology, IEA based on PDYN (Hsa) | marker via orthology, IEA based on Pdyn (Rno)
- creb1a (cAMP responsive element binding protein 1a): marker via orthology, IEA based on Creb1 (Rno)
- gad2 (glutamate decarboxylase 2): implicated via orthology, IEA based on GAD2 (Hsa)
- gabbr1a (gamma-aminobutyric acid type B receptor subunit 1a): implicated via orthology, IEA based on GABBR1 (Hsa)
- gabrg2 (gamma-aminobutyric acid type A receptor subunit gamma2): implicated via orthology, IEA based on GABRG2 (Hsa)
- cfh (complement factor H): marker via orthology, IEA based on CFH (Hsa), Cfh (Rno)
- th2 (tyrosine hydroxylase 2): implicated via orthology, IEA based on cat-2 (Cel)
- bdnf (brain derived neurotrophic factor): marker via orthology, IEA based on Bdnf (Rno)
- gria2a (glutamate ionotropic receptor AMPA type subunit 2a): implicated via orthology, IEA based on Gria2 (Rno)
- gabbr1b (gamma-aminobutyric acid type B receptor subunit 1b): implicated via orthology, IEA based on GABBR1 (Hsa)
- fosab (Fos proto-oncogene, AP-1 transcription factor subunit b): marker via orthology, IEA based on Fos (Rno)
- grm5b (glutamate metabotropic receptor 5b): implicated via orthology, IEA based on Grm5 (Rno)
- cd4-1 (CD4-1 molecule): marker via orthology, IEA based on Cd4 (Rno)
- npy1r (neuropeptide Y receptor Y1): implicated via orthology, IEA based on NPY1R (Hsa)
- comtb (catechol-O-methyltransferase b): implicated via orthology, IEA based on COMT (Hsa)
- gdnfa (glial cell derived neurotrophic factor a): marker via orthology, IEA based on Gdnf (Rno)
- gria1b (glutamate ionotropic receptor AMPA type subunit 1b): marker via orthology, IEA based on Gria1 (Rno)
- gad1b (glutamate decarboxylase 1b): implicated via orthology, IEA based on GAD1 (Hsa)
- ntrk2a (neurotrophic tyrosine kinase, receptor, type 2a): marker via orthology, IEA based on Ntrk2 (Rno)
- gria1a (glutamate ionotropic receptor AMPA type subunit 1a): marker via orthology, IEA based on Gria1 (Rno)
- fosaa (Fos proto-oncogene, AP-1 transcription factor subunit a): marker via orthology, IEA based on Fos (Rno)
- prkacab (protein kinase, cAMP-dependent, catalytic, alpha, genome duplicate b): marker via orthology, IEA based on Prkaca (Rno)
- slc18a2 (solute carrier family 18 member 2): implicated via orthology, IEA based on cat-1 (Cel)
- cfhl2 (complement factor H like 2): marker via orthology, IEA based on CFH (Hsa), Cfh (Rno)
- akt1 (AKT serine/threonine kinase 1): implicated via orthology, IEA based on AKT1 (Hsa)
- oxt (oxytocin): marker via orthology, IEA based on Oxt (Rno)
- gad1a (glutamate decarboxylase 1a): implicated via orthology, IEA based on GAD1 (Hsa)
- hdac8 (histone deacetylase 8): marker via orthology, IEA based on Hdac8 (Rno)
- prkacaa (protein kinase, cAMP-dependent, catalytic, alpha, genome duplicate a): marker via orthology, IEA based on Prkaca (Rno)
- trpa1a (transient receptor potential cation channel, subfamily A, member 1a): implicated via orthology, IEA based on Trpa1 (Rno)
- avp (arginine vasopressin): marker via orthology, IEA based on Oxt (Rno)
- il6 (interleukin 6 (interferon, beta 2)): marker via orthology, IEA based on Il6 (Rno)
- cat (catalase): marker via orthology, IEA based on Cat (Rno)
- slc6a2 (solute carrier family 6 member 2): implicated via orthology, IEA based on dat-1 (Cel)
- grm5a (glutamate metabotropic receptor 5a): implicated via orthology, IEA based on Grm5 (Rno)
- comta (catechol-O-methyltransferase a): implicated via orthology, IEA based on COMT (Hsa)
- gdnfb (glial cell derived neurotrophic factor b): marker via orthology, IEA based on Gdnf (Rno)
- trpa1b (transient receptor potential cation channel, subfamily A, member 1b): implicated via orthology, IEA based on Trpa1 (Rno)
- mb (myoglobin): marker via orthology, IEA based on MB (Hsa)
- slc6a3 (solute carrier family 6 member 3): implicated via orthology, IEA based on dat-1 (Cel)
- th (tyrosine hydroxylase): implicated via orthology, IEA based on cat-2 (Cel)
- creb1b (cAMP responsive element binding protein 1b): marker via orthology, IEA based on Creb1 (Rno)
- cfhl1 (complement factor H like 1): marker via orthology, IEA based on CFH (Hsa), Cfh (Rno)
- map3k15 (mitogen-activated protein kinase kinase kinase 15): implicated via orthology, IEA based on nsy-1 (Cel)
- cd8a (CD8 subunit alpha): marker via orthology, IEA based on Cd8a (Rno)
- cart2 (cocaine- and amphetamine-regulated transcript 2): marker via orthology, IEA based on Cartpt (Rno)
